Organism: Homo sapiens
Source: DisGeNET, all sources
Class: Disease or Syndrome

Score 0.1 to 0.3 (8):
- CTNS (cystinosin, lysosomal cystine transporter)
- GALT (galactose-1-phosphate uridylyltransferase)
- SLC4A1 (solute carrier family 4 member 1 (Diego blood group))
- CUL3 (cullin 3)
- KLHL3 (kelch like family member 3)
- NEUROG3 (neurogenin 3)
- WNK1 (WNK lysine deficient protein kinase 1)
- WNK4 (WNK lysine deficient protein kinase 4)

Disease: Hyperchloremic metabolic acidosis
UMLS: C1969073
